# late endosome to vacuole transport

Organism: Nakaseomyces glabratus CBS 138
Source: Gene Ontology annotations
Aspect: biological process
Evidence codes: IEA electronic annotation

The directed movement of substances from late endosomes to the vacuole. In yeast, after transport to the prevacuolar compartment, endocytic content is delivered to the late endosome and on to the vacuole. This pathway is analogous to endosome to lysosome transport.

Genes annotated directly: acts upstream of or within, IEA (6):
CAGL0C04719g, CAGL0D04246g, CAGL0H05181g, CAGL0J04488g, CAGL0L09020g, DID4

Further genes annotated to more specific terms (5):
CAGL0I06402g, CAGL0K02761g, SNF7, VPS24, VPS27

Identifier: GO:0045324
Parent terms: is a vacuolar transport; is a vesicle-mediated transport
Child terms with annotated genes: late endosome to vacuole transport via multivesicular body sorting pathway (11)
